# sugar:proton symporter activity (GO:0005351)

Organism: Drosophila melanogaster
Source: FlyEnrichr library GO Molecular Function 2018
Set type: genes annotated to a Gene Ontology molecular function

Genes (20):
CG1208 CG1213 CG14605 CG14606 CG15406 CG15408 CG31100 CG3285 CG33281 CG33282 CG4607 CG6484 CG8249 CG8837 Glut3 nebu pippin sut4 Tret1-1 Tret1-2
